Organism: Homo sapiens
Source: ChEA3 tissue library, circulatory
Content: genes co-expressed with the factor in samples of this tissue

Co-expressed genes (300):
FBXL15, RGS14, DGAT1, QTGAL, AP000347.4, ADA, PI4KAP1, KCNN1, PGP, SMIM1, LTB, MRPL57, C1orf50, ZNF34, BCRP3, NCBP2AS2, RP11-446E24.4, CYP2D7, STX4, CH507-9B2.1, IGSF22, NINJ1, NSMCE3, KMT5C, CEACAM21,
PEX39, SLC25A41, TBC1D3I, ADGRG4, RP11-77K12.7, KRTCAP3, LIME1, RP5-994D16.12, C10orf95, C10orf143, RP11-577H5.1, SLC2A8, ZNF165, RP11-193F5.4, H2BW2, FXYD7, ZNF57, NPIPA3, ANXA2R, CTD-3141N22.1, TJAP1, TNFRSF18, CRIP1P4, RP11-216N21.1, PABPC1P3,
TOR2A, RP11-209A2.1, AC105052.1, MYL11, RP11-108B14.4, RP11-511B7.1, LYLDT1, AC006445.6, RP11-262M14.2, RP11-66N5.2, FAM209B, RIPK3, RP11-270C12.3, RPL21P107, HLA-DRB2, CTSG, RPP38, AC090154.1, CLEC4A, RP11-25H11.1, RPL21P40, IPMKP1, CYP2F1, PDCD1, RFPL2,
CCL15, CFAP52, ABHD17AP3, RP3-403A15.1, COX4I1P2, CYCSP55, RP11-328L11.1, CH17-262O2.2, TRGV3, RP11-478C6.4, RP13-483F6.2, XXBAC-BCX105G6.12, RP11-439K3.4, RP11-497K15.1, CXorf65, RP11-666A8.11, RP5-1053E7.2, GNGT2, FRG1KP, AF165138.7, CYCSP46, RP11-307O1.1, RP11-451M19.2, RP11-767N6.2, RP3-323K23.3,
CDKN2D, NSRP1P1, RPL38P4, RP11-183C12.1, FCER1A, TMEM210, TBCAP3, RP11-249C24.12, OR5K2, RP11-640N20.1, SPSB3, AC096649.1, APOOP5, RP11-454H13.1, RP3-437C15.1, CELA2A, AF277315.13, AC006445.7, AC208162.1, AC225828.1, AC254847.1, TRAV13-1, TRAV26-1, RP11-104C4.6, SUMO1P1,
IL27, AC010150.1, AC254995.1, TRBV14, CYP2W1, RP11-537I16.2, AP000344.4, RP11-161H23.8, RP11-343B5.1, TRAJ26, RAD1P2, RP11-321A17.3, EIF1P4, AC087651.2, HPCAL4, C9orf50, RP3-399J4.2, KRASP1, RPL30P1, SPNS3, EIF1P5, AC104843.4, ELP5, AC093106.4, CCNT2P1,
PABPC1P5, CLECL1, ATP13A5, ELOCP32, HIF1AP1, KB-1410C5.4, OFD1P13Y, RPL7AP12, RPS29P13, TEKT2, MRPL37P1, RP11-436J20.1, RP11-502F1.2, TRAJ53, FAAH2, AC011816.1, RP11-259P15.1, H2BW1, LENG1, S100A8, CDC42P6, TRGV2, AC108925.1, RP11-164N20.2, RPL35P9,
UBBP3, RP11-496H1.1, AC073551.1, CFHR3, VWA7, RP11-187E13.3, CTD-2017D15.1, OR8S1, SIRT2, CD1C, CTC-463N11.1, DEPDC5, AKR1C7P, DSG3, TNFRSF4, RP11-157F20.1, AL353898.1, AC015977.5, FGF22, PINLYP, RPL31P59, USP9YP3, EIF1P3, RP11-631M6.2, RPL34P33,
RPL10AP5, EIF5P1, BEST2, AL355480.3, UBL7, RP11-356M17.1, NIPA2P2, MRPS21P3, TSPAN32, RAC1P1, RP11-344N17.11, RP11-505K9.4, RPL21P42, AC098828.3, RP4-612B18.3, RP5-890O15.3, HPGDS, NDUFB4P9, CTB-88F18.3, RP13-235E23.1, APOC2, HSPE1P18, OR10AE3P, RP4-778K6.1, TRAF6P1,
SEPTIN7P3, IPO7P1, FGF21, RP4-539M6.18, GOLGA8IP, GZMM, RP11-641C17.1, MICOS10P2, AMZ2P2, RPL5P20, SH2D1A, RP11-829H16.5, RP3-522D1.2, OTOG, RECQL5, DOK2, CTA-242H14.1, RP11-654E17.2, RP11-366L18.1, LRRC56, RP11-686D22.6, RPS29P6, RP11-365O16.1, RP11-91I11.1, RP11-178C3.6,
PPIAP20, CRIP1P2, TAGAP, RP4-570O12.2, RP11-490D19.8, IQCC, ARSF, HIGD1AP10, RPL35AP19, ALK, FUT6, RPL36AP6, ARMH1, RP11-753C18.8, RP11-112N19.1, ZNF8-ERVK3-1, RP11-425L10.1, RP11-115D7.3, RP11-504P24.5, ZNF101P2, FPR2, RP11-144C15.1, EEF1A1P39, PRR13P5, RP11-57G10.1,
AC083863.5, P2RX4, CRTAM, LSM3P3, PRKCQ, NPM1P48, RNASE10, RPSAP24, RP11-364B6.2, RP11-402J7.2, DYNLL1P6, LYPD3, AC005086.1, RPS26P34, OR1J1, RP11-318G8.1, TBX19, RP4-736I12.1, RP3-481F12.1, AC073325.2, FAAHP1, CTC-550B14.1, TP53AIP1, RP11-34P1.4, RPS12P2

Transcription factor: ZNF821 (zinc finger protein 821)
